microRNA set: angiogenesis involved in coronary vascular morphogenesis (GO:0060978)
Species: Rattus norvegicus
Database: miEAA, GO Annotations indirect mature

microRNAs (4):
rno-miR-150-5p, rno-miR-203a-3p, rno-miR-29a-3p, rno-miR-29b-3p
